microRNA set: Hells
Species: Mus musculus
Database: miEAA, miRTarBase mature

microRNAs (3):
- mmu-miR-30e-5p
- mmu-miR-468-3p
- mmu-miR-7a-5p
